Gene list: RMUG-S
Species: Homo sapiens
Database: Enrichr library DepMap WG CRISPR Screens Broad CellLines 2019
Set type: genes whose CRISPR knockout reduces the fitness of a cancer cell line
Resource: https://depmap.org/

Genes (310):
AAAS, ABCB10, ABCG1, ABHD17A, ACACA, ACD, ADAMTSL5, ADNP, ADSS2, ALG12, AMD1, ANKRD11, ANKRD24, ANKS6, AREL1, ARF1, ARHGEF5, ARHGEF7, ARID2, ARID3A, ARMH1, ARSA, ASF1B, ATG4B, ATP5F1A,
ATP5PB, ATP5PO, BBLN, BCCIP, BRD2, BRIP1, BRMS1, BTAF1, C19orf67, C8orf33, CCDC106, CCDC12, CCDC74B, CCND3, CCNL2, CDK4, CEACAM6, CEP152, CEP55, CEP68, CHAMP1, CHRND, CHRNG, CIBAR2, CIT,
CLK2, CLPP, CMKLR1, COA5, COA6, COQ5, COQ7, COX11, COX19, COX6B1, CPAMD8, CR1L, CRX, CRYGA, CS, CSPG4, CTAGE9, CTDSP2, CTU1, CWF19L1, CYB561, DDN, DDRGK1, DDX19B, DDX39B,
DIDO1, DNAH10, DNAJB11, DNM1, DNMT1, DOCK6, DPPA3, DROSHA, DTHD1, EAF1, EGLN2, EIF3J, EIF4E2, EP300, EPC2, EXO1, EXOC2, FDX2, FIS1, FLII, FNDC10, FOXC2, FOXL2, FSAF1, GABPB1,
GABPB2, GAMT, GGNBP2, GLRX3, GOLGA6B, GOLGA6L10, GOLGA8N, GPR179, GPX2, GRHL2, GTF2F1, GTPBP10, GTSE1, H2AC14, H2AC7, H2BC18, H2BC21, H2BC3, HAX1, HLA-A, HNRNPCL1, HNRNPUL2, HS6ST1, IRS2, ITGB5,
JHY, KCTD10, KIAA1143, KIF20A, KIF20B, KLF5, KMT2B, KMT2D, KRTAP10-11, LAIR1, LCN10, LIN37, LIN52, LINC02875, LRRC15, LST1, MAP2K7, MAPK15, MARK2, MATN1, MCM10, MDM2, MEAK7, MEX3A, MGAT1,
MINDY2, MMP17, MRM2, MRPL22, MRPL23, MRPL44, MTERF4, MTRFR, MTRNR2L1, MUS81, MYCBP, MZF1, NDUFA10, NDUFA13, NDUFA9, NDUFAF7, NDUFB2, NDUFB3, NDUFB7, NDUFB9, NDUFS1, NDUFS3, NEK2, NFE2L2, NIPBL,
NSMCE4A, NSUN4, OGDH, OPA1, OR10C1, OR1E2, OR2A1, OR4D1, OR4N2, OR51F1, OR6C6, OR7G2, PAGR1, PARN, PAXIP1, PDCD6IP, PDK2, PDSS1, PEF1, PGBD2, PITRM1, PLEKHN1, POLQ, POTEI, PPIAL4D,
PRAMEF17, PRAMEF5, PRKCSH, PRR12, PSAT1, PSG6, PSG8, PTCD1, PTOV1, PXN, RAC3, RAVER1, RBM33, RFWD3, RHBDF1, RHOF, RHPN1, RMND1, RNASEH1, RNF214, RPUSD3, RPUSD4, RRAGA, RREB1, RXRA,
SAMD4B, SDHAF1, SELENOW, SET, SETD1B, SFR1, SGPP1, SIVA1, SLBP, SLC25A19, SLC26A8, SLC30A9, SLC39A10, SLC9D1, SMAGP, SMARCA4, SMUG1, SNAP29, SNRPA, SNRPB2, SP3, SPDYE1, SPINT1, SPTAN1, SPTSSA,
ST13, STK3, STX4, STXBP3, SUCO, SUDS3, TAF3, TAF4, TEAD1, TEAD3, TEAD4, TECR, TEKT2, TFAP2C, TFAP4, TGIF1, TIMM17A, TIPRL, TM9SF2, TRAF2, TRIM28, TRIM49C, TRMT10C, TRMT61A, TRUB2,
TSACC, TSC22D2, TSSK3, TUBA4A, TWF1, UAP1, UBE2O, UBE2S, UBFD1, UMPS, UPF3A, USP17L5, USP53, UXS1, VPS72, WAPL, WBP1L, WDR62, XRCC1, YME1L1, YWHAZ, ZBTB39, ZBTB45, ZC3HC1, ZFP36L1,
ZNF155, ZNF254, ZNF335, ZNF383, ZNF418, ZNF506, ZNF511, ZNF629, ZNF658, ZNRD2
